IGFN1 (Homo sapiens): relations recorded in curated interaction databases

IGFN1 interacts with ACTMAP (IntAct/BioGRID) [PMID 32296183]; ATP6V0A4 (BioGRID) [PMID 33961781]; BANP (IntAct/BioGRID) [PMID 32296183]; BLZF1 (IntAct/BioGRID) [PMID 32296183]; COG6 (IntAct/BioGRID) [PMID 32296183]; CRX (IntAct/BioGRID) [PMID 32296183]; DDAH2 (IntAct/BioGRID) [PMID 32296183]; FXR2 (IntAct/BioGRID) [PMID 32296183]; GAREM1 (IntAct) [PMID 25416956]; GOLGA2 (IntAct/BioGRID) [PMID 32296183]; HIVEP1 (BioGRID) [PMID 32296183]; HOXA1 (IntAct/BioGRID) [PMID 32296183]; HOXD3 (IntAct/BioGRID) [PMID 32296183]; HSPD1 (BioGRID) [PMID 33961781]; KCTD9 (IntAct/BioGRID) [PMID 32296183]; KIFC3 (IntAct/BioGRID) [PMID 32296183]; KLHL25 (BioGRID) [PMID 33961781]; KRT39 (IntAct/BioGRID) [PMID 32296183]; KRTAP6-2 (IntAct/BioGRID) [PMID 32296183]; KY (BIND) [PMID 15385448]; LHX9 (IntAct/BioGRID) [PMID 32296183]; LZTS2 (IntAct/BioGRID) [PMID 32296183]; MEOX2 (IntAct/BioGRID) [PMID 25416956, 32296183]; MID2 (IntAct/BioGRID) [PMID 32296183]; MYOD1 (IntAct/BioGRID) [PMID 32296183].
IGFN1 interacts with NHLRC4 (IntAct/BioGRID) [PMID 32296183]; PC (BioGRID) [PMID 33961781]; PIBF1 (BioGRID) [PMID 32296183]; PNMA1 (IntAct/BioGRID) [PMID 32296183]; POF1B (IntAct/BioGRID) [PMID 32296183]; POU6F2 (IntAct/BioGRID) [PMID 32296183]; PRKAR1B (IntAct/BioGRID) [PMID 32296183]; PRR23B (IntAct/BioGRID) [PMID 32296183]; SERTAD2 (IntAct/BioGRID) [PMID 32296183]; SPAG5 (IntAct/BioGRID) [PMID 32296183]; TAX1BP1 (IntAct/BioGRID) [PMID 32296183]; TRIM21 (IntAct/BioGRID) [PMID 32296183]; TRIM27 (IntAct/BioGRID) [PMID 32296183]; TRIM35 (IntAct/BioGRID) [PMID 32296183]; TRIM42 (IntAct/BioGRID) [PMID 32296183]; TRIP13 (IntAct/BioGRID) [PMID 32296183]; TSC1 (IntAct/BioGRID) [PMID 32296183]; UBAP2 (IntAct/BioGRID) [PMID 32296183]; USP25 (BioGRID) [PMID 33961781]; USP54 (IntAct/BioGRID) [PMID 32296183]; ZNF620 (IntAct/BioGRID) [PMID 32296183]; ZNF688 (IntAct/BioGRID) [PMID 32296183]; ZNF785 (BioGRID) [PMID 32296183].